# pain agnosia

Organism: Rattus norvegicus
Source: Rat Genome Database disease ontology annotations
Evidence codes: ISO sequence orthology

An agnosia that is a loss of the ability to perceive and process pain.

Genes annotated directly (1):
- Arrb2 (arrestin, beta 2): ISO PMID:19399231

Identifier: DOID:0060145
Synonyms: analgesia
Parent terms: is a agnosia
